Rickettsia rhipicephali: curated Gene Ontology annotations
Source: UniProt-GOA
Evidence codes: ISS sequence or structural similarity

methionyl-tRNA formyltransferase activity (molecular function, GO:0004479)
- fmt (Methionyl-tRNA formyltransferase): enables, ISS
